GOBP_COLUMNAR_CUBOIDAL_EPITHELIAL_CELL_DIFFERENTIATION
Homo sapiens, MSigDB 2026.2.Hs, GO biological process

columnar/cuboidal epithelial cell differentiation

Exact source: GO:0002065

Members (57):
IL13 DLX3 YAP1 GATA5 NFE2L1 PAX4 CEP152 GATA6 CCNO MSX1 BMP4 TGFB1 CBFA2T2 NFIB NPY RFX6 CDX2 RPTOR MAP1B FOXJ1 PYY SOX4 INSM1 TLR9 ARX
SOX11 SRC DEUP1 TP73 MCIDAS LEF1 WNT11 DSPP PTK6 MIR29B1 NTF4 E2F4 ENAM CEP63 PLK4 FGFR2 IL6ST SMAD2 CEBPB IPO7 ROS1 SERPINE1 FGF8 BMP2 CCDC78
CTNNB1 BCCIP GATA4 PKP1 WFDC2 TJP1 TUBB
